HPO Gene-Disease Associations
Organism: Homo sapiens
Source: Harmonizome
Phenotype-causing gene mutations of human phenotypes from disease knowledgebases

weak voice: DCTN1, HSPG2, SLC52A3, TRIM37
  Reduced intensity (volume) of speech. (Human Phenotype Ontology, HP_0001621)
axillary freckling: MLH1, MSH2, MSH6, NF1, PMS2, SPRED1
  The presence in the axillary region (armpit) of an increased number of freckles, small circular spots on the skin that are darker than the surrounding skin because of deposits of melanin. (Human Phenotype Ontology, HP_0000997)
shortened pr interval: GAA, PRKAG2, TRPM4
  Reduced time for the PR interval (beginning of the P wave to the beginning of the QRS complex). In adults, normal values are 120 to 200 ms long. (Human Phenotype Ontology, HP_0005165)
pectus excavatum of inferior sternum: NF1, PTPN11, SOS1
  Pectus excavatum (defect of the chest wall characterized by depression of the sternum) affecting primarily the inferior region of the sternum. (Human Phenotype Ontology, HP_0000915)
enlarged cisterna magna: FOXC1, NSD1, OPHN1, POMT1
  Increase in size of the cisterna magna, one of three principal openings in the subarachnoid space between the arachnoid and pia mater, located between the cerebellum and the dorsal surface of the medulla oblongata. (Human Phenotype Ontology, HP_0002280)
nephrosclerosis: FGF10, FGFR2, FGFR3, LMNA, ZMPSTE24
mechanical ileus: CFM1, CFTR, GUCY2C
head-banging: RAI1
  Habitual striking of one's own head against a surface such as a mattress or wall of a crib. (Human Phenotype Ontology, HP_0012168)
acetabular spurs: COL2A1, DYNC2H1, DYNC2I1
  The presence of osteophytes (bone spurs), i.e., of bony projections originating from the acetabulum. (Human Phenotype Ontology, HP_0010454)
esophageal stricture: COL7A1, DKC1, NOP10
  A pathological narrowing of the esophagus that is caused by the development of a ring of scar tissue that constricts the esophageal lumen. (Human Phenotype Ontology, HP_0002043)
scapular exostoses: EXT1, EXT2
  The presence of multiple exostoses on the scapula. An exostosis is a benign growth the projects outward from the bone surface. It is cappped by cartilage. (Human Phenotype Ontology, HP_0000918)
limited wrist extension: PIEZO2
nocturnal hypoventilation: COL6A1, COL6A2, COL6A3, FKRP, SELENON, SLC52A3
agoraphobia: CREBBP, DRD2, SGCE
  A phobic disorder involving the specific anxiety about being in a place or situation where escape is difficult or embarrassing or where help may be unavailable. (Human Disease Ontology, DOID_593)
cortical gyral simplification: ASPM, ERCC1, VLDLR
  An abnormal reduction of the number and complexity of the pattern of gyrations of the cerebral cortex. (Human Phenotype Ontology, HP_0009879)
calf muscle pseudohypertrophy: DMD, MYH7, SGCB, SGCG, TRIM32
  Enlargement of the muscles of the calf due to their replacement by connective tissue or fat. (Human Phenotype Ontology, HP_0003707)
pleuropulmonary blastoma: DICER1
  A pulmonary blastoma that derives_from the lung or pleural cavity. (Human Disease Ontology, DOID_4769)
ablepharon: PHGDH
  Absent eyelids. (Human Phenotype Ontology, HP_0011224)
spatulate ribs: COMP
  Ribs that are increased in width and taper to the posterior ends. (Human Phenotype Ontology, HP_0012307)
communicating hydrocephalus: DNAI1, DNMT3B, FBN1, PTEN, SKI, ZBTB24
schwannoma: HRAS, KARS1, NF2, PRKAR1A
palpitations (with pheochromocytoma): SDHB, SDHC, SDHD
t-wave alternans: SCN4B
  A periodic beat-to-beat variation in the amplitude or shape of the T wave in an EKG. (Human Phenotype Ontology, HP_0012266)
peroneal muscle weakness: LMNA, TRPV4
  Weakness of the peroneal muscles. (Human Phenotype Ontology, HP_0011727)
antiphospholipid antibody positivity: CASP10, ADA2, FAS, FASLG, TREX1
  The presence of circulating autoantibodies to phospholipids. (Human Phenotype Ontology, HP_0003613)
pulsatile tinnitus (tympanic paraganglioma): SDHAF2, SDHB, SDHC, SDHD
  Pulsatile tinnitus related to a tympanic paraganglioma, which is a benign neoplasm of the middle ear. (Human Phenotype Ontology, HP_0000361)
anomalous trichromacy: NR2E3, OPA1, OPN1LW, OPN1MW, OPN1SW
  Individuals with anomalous trichromacy possess three types of cones, but one of the three types of cones has an abnormal spectral sensitivity compared to normal cones. (Human Phenotype Ontology, HP_0011519)
sagittal craniosynostosis: FGFR2, IFT122, KRAS, RAB23, RECQL4, WDR19
  A kind of craniosynostosis affecting the sagittal suture. (Human Phenotype Ontology, HP_0004442)
malformed lacrimal ducts: FRAS1, FREM2, GRIP1
biliary cirrhosis: ATP8B1, CFTR, UTP4, LBR, NPHP3
  liver damage to parenchymal cells due to obstruction of bile flow in the bile ducts (Mammalian Phenotype Ontology, MP_0003256)
